Organism: Homo sapiens
Source: Rat Genome Database disease ontology annotations
Evidence codes: IAGP association of genotype and phenotype

Genes annotated directly (2):
- EFEMP1 (EGF-like fibulin extracellular matrix protein 1): IAGP from ClinVar PMID:25741868
- PRPH2 (peripherin 2): IAGP from ClinVar PMID:11139241

Disease: Radial Drusen, Autosomal Dominant
Identifier: DOID:9005916
Parent terms: is a retinal drusen; is a Hereditary Eye Diseases
